# SKHEP1

Organism: Homo sapiens
Source: Harmonizome dataset CCLE Cell Line Gene Expression Profiles
Set type: cell line
Association: gene-cell line associations by differential expression of gene across cell lines
Measurement: gene expression by microarray

Human liver adenocarcinoma cell line; established from the ascites of a 52-year-old Caucasian man in 1971. (BRENDA Tissue and Enzyme Source Ontology, BTO_0003477)

High expression (174):
DNAJB4, MOK, MROH2B, ERBIN, NEMP2, PKD1L1-AS1, CACNG8, POLR3G, KCTD4, PXDNL, C8orf58, LINC02915, SLC18A3, S1PR1, DGCR5, PAK1IP1, FAM170A, SMURF2, TAC4, C7, NAP1L1, CAVIN2, NEDD4L, CCBE1, ADAMTS6,
HMGA2, LOC100507630, DNAJB6, UACA, KIRREL3, LOC100128176, KIAA1549L, CALM2, WASHC4, LRRC71, PRKAG2, UAP1, LOC100130938, ZNF624, KAAG1, C3P1, VEZT, EIF2AK4, LINC02907, OXTR, PCDHB6, ASAP1, IAPP, GRIK1-AS1, CYLC1,
CKAP2L, SOCS5, RBMY3AP, DLC1, RBP7, CHRDL1, ANPEP, SPAG8, DPYD, PGRMC2, COX4I2, MAMDC2, PRRG1, WWC2-AS2, AVPR2, RAPSN, MARCHF3, ART1, ATXN10, LOC100507419, MYH2, LOC100506999, C1QC, COL13A1, MEIOC,
CDK17, ANO4, PATE1, MYADML2, NABP1, TMEM14B, DSPP, TEX2, F13B, FCN2, SIX3, ANKRD55, KIF20B, SLC39A10, LINC00314, OR2K2, FZD2, WNK4, NEDD4, RPL5, PDHA2, ABL2, TP53TG5, PCDHB13, IGFBP1,
STEAP1B, LOC286059, GPR37L1, NEIL2, CACNA1S, TPPP2, EEA1, SFRP1, CCL27, IGLON5, HOXD12, INS, HSPB9, TMEM200A, VSTM1, AK5, HACD1, LINC00290, DIRAS1, KLF17, CCDC27, ECI2, GTF2F2, CAPS2, MIR646HG,
KCNS1, IGSF11-AS1, MPP4, SNX6, LINC02078, RGMB, GARIN4, ATXN2, LINC02901, LRIF1, PLK2, LOC100506558, FLG, UBLCP1, ODAD2, LOC400548, UBASH3B, PSG5, TRAV20, FGF8, LACTB, DOCK4, CDC73, AEBP2, LILRA4,
TXK, FAM167A, LOC100288123, SLC25A3, AASS, MYORG, FOXD1, POM121L9P, RBM12, LRTM2, FGF14-IT1, BMPER, KRTAP4-9, PGBD3, TNNT3, APPBP2, COLEC10, ARHGAP18, ADRB1, HSF2BP, SLFN12, RSPH9, ZMYM1, PLAT

Low expression (332):
IFT88, SLC6A12, MPHOSPH8, XPO4, PHKG2, IL12B, CYP21A2, LOC100505658, HIC1, BSN-DT, DEFB126, CMYA5, H4C7, TMEM203, PDXDC1, BEGAIN, NIPAL2, ECE2, SERPINB3, OR51E1, RHEX, LINC03040, MUC16, CYTIP, NKAPL,
CRISP1, ZNF765, IGKV4-1, CD1A, ASPRV1, AMPH, OLFML1, CADPS, LOC100630918, ZMYM5, RAD9A, KHDC3L, ZFYVE27, GTF3C5, C20orf96, ZMYM2, TERB1, SRPK3, MTHFSD, TBC1D13, RNF40, ABCC12, LOC100130357, APCDD1L, CYP11B2,
MED22, ALG3, INPP5J, ACAP3, CLN3, HPCAL4, STIM2, DGCR5, OOEP, ZNF611, ARRDC1-AS1, LUZP2, ZNF468, PSPC1, CBX2, ARVCF, HS3ST5, LGI2, PTPA, WDR87, ABCB5, TMEM37, CDKN2D, PRKY, MLXIPL,
GPR21, ALDH1A2, FYB1, STX17, CBFA2T2, COQ9, UBAP1, GSX2, LMBRD1, PARL, CIDEB, KCNMB2, LATS2, EEF1AKMT1, NQO1, FIZ1, WFDC10B, CDON, COA5, LINC00163, ADA2, MON1B, H3C11, CYB561D1, HAL,
LMAN2L, KLHL25, RND1, RNF114, OR8G2P, NAALAD2, MLN, PCDH8, MS4A8, STXBP5L, CNTN4, TNS1, CRYGA, GBA2, C2, ZDHHC12, FBXL19, SLC6A17, HINT3, ZFPM1, ATG4D, SLC7A4, STPG3, CCDC30, GGTLC1,
TTC7A, CSF1R, CELF3, GPR101, RXFP1, CD2BP2, GNAT2, FKSG29, GPRC6A, OGDH, HTT, PDE6H, URM1, ARHGAP15, CNGA3, TADA3, MYL10, MAGIX, XPO6, HM13, ABCF3, OVOL1, CNNM4, CRYL1, PDE4C,
SURF6, ZBTB5, PDSS2, FHIT, GARIN2, NCDN, SYPL2, LDB1, SPPL2B, DNAJC11, KLHL6, CCDC102B, ARPC5L, DCTN5, MIGA2, LYPLA2, ZNF816, CAMK2N2, SIRT6, ERVV-1, ADGRF5, ATP13A3, MRPL48, KCNK16, RHCE,
ADGRF3, SLC14A2, CX3CL1, MBD3, LOC286359, C5orf47, ABCC5, TRIB1, CLHC1, LOC100652911, PLXDC2, WWP2, CSH2, PRSS53, POLDIP3, GML, HIF3A, AGPAT4-IT1, DNAJB11, GTF3C1, KRT25, ABHD3, FCAMR, BAIAP2L2, TRAV12-2,
KCNT1, GMEB2, CDIPT, FUS, DEFB124, NRL, NXPH3, ZSCAN10, MTTP, SHARPIN, PPFIA3, RC3H2, ANXA10, FOLR3, LOC100507006, ENKUR, GGA2, DPPA5, PMEL, C1orf159, TMEM198, PPP1R12B, PCBP1-AS1, JAGN1, TOR1A,
OR1G1, UNC5A, RGS18, ATP6V1G1, MBTPS1, FLOT2, PAX7, SPNS1, EEIG1, KCNE4, LMO1, IGLV2-14, PAK1, SPEN-AS1, PNPLA2, CRTC2, VPS8, ASB6, HCAR1, GPR135, H3C8, SCAND1, FGF9, ARSF, ACOXL,
RHOT2, HEY2, MIR1-1HG, USH1G, OR51B5, AGXT, BAALC, BAG1, NAIF1, PPP5C, LOC100130987, PTAFR, SGF29, CATSPERG, KCNA7, MAGEF1, TSTD2, ZRANB3, LTAP1, H2AC4, RALY, FGF19, PDLIM3, PI16, FAM89B,
GPIHBP1, STON2, TM9SF4, CHMP1B, ERGIC3, PLSCR2, EIF2B5, SLC20A2, SMARCA4, CNGA1, KCTD5, MRRF, PIWIL2, SLC39A3, MFAP4, BEND4, ZMAT2, GRM7, SLC22A31, PABIR3, ZFY, GABRQ, LOC100272217, METTL21C, RPP25L,
L3MBTL2, AK9, LOC100507520, GLRA3, SMG5, ENTHD1, SHLD1, NCR3, LOC647323, LGALS4, CCDC81, CYP17A1, GCOM1, ELMOD3, BAHCC1, MAP3K9, BMP3, TAFAZZIN, GPR108, B3GALT4, POM121L12, PLA2G6, TGM3, SPPL2C, LILRA1,
RNF122, XIRP1, WIPF3, LOC286149, GDPD5, MOGS, CXCL10
